GO term: L-glutamate N-acetyltransferase activity, acting on acetyl-L-ornithine as donor
Species: Candidozyma auris
Database: Gene Ontology annotations
Description: Catalysis of the reaction: N2-acetyl-L-ornithine + L-glutamate = N-acetyl-L-glutamate + L-ornithine.
Identifier: GO:0004358
Synonyms: 2-N-acetyl-L-ornithine:L-glutamate N-acetyltransferase activity; acetyl-L-glutamate:acetyl-L-ornithine transacetylase activity; acetylglutamate-acetylornithine transacetylase activity; acetylglutamic-acetylornithine transacetylase activity; acetylornithine glutamate acetyltransferase activity; alpha-N-acetyl-L-ornithine:L-glutamate N-acetyltransferase activity
Parent terms: is a L-amino-acid N-acetyltransferase activity
Aspect: molecular function
Evidence codes: IEA electronic annotation

Genes annotated directly (2):
- CJI97_004770: enables, IEA
- B9J08_005539: enables, IEA
